GO term: activation of innate immune response
Species: Danio rerio
Database: Gene Ontology annotations
Description: Any process that initiates an innate immune response. Innate immune responses are defense responses mediated by germline encoded components that directly recognize components of potential pathogens. Examples of this process include activation of the hypersensitive response of Arabidopsis thaliana and activation of any NOD or TLR signaling pathway in vertebrate species.
Identifier: GO:0002218
Parent terms: is a activation of immune response; is a positive regulation of innate immune response
Child terms with annotated genes: innate immune response-activating signaling pathway (24)
Aspect: biological process
Evidence codes: IBA biological aspect of ancestor; IEA electronic annotation; IMP mutant phenotype

Genes annotated directly (5):
- pycard (PYD and CARD domain containing): involved in, IBA
- si:dkey-10c21.1 (si:dkey-10c21.1): involved in, IBA
- myd88 (MYD88 innate immune signal transduction adaptor): acts upstream of or within, IMP PMID:23471913
- cgasa (cyclic GMP-AMP synthase a): involved in, IBA
- sting1 (stimulator of interferon response cGAMP interactor 1): involved in, IEA; IBA

Further genes annotated to more specific terms (21):
mavs caspb tlr22 tlr4al tlr5a tlr20.2 nlrp3 tlr8b chadla caspa tlr21 tlr4ba tlr20f tirap lacc1 tlr2 nlrp1 tlr9 tlr4bb nod1 ecsit
